GO term: toxin metabolic process
Species: Xenopus tropicalis
Database: Gene Ontology annotations
Description: The chemical reactions and pathways involving a toxin, a poisonous compound (typically a protein) that is produced by cells or organisms and that can cause disease when introduced into the body or tissues of an organism.
Identifier: GO:0009404
Synonyms: toxin metabolism
Parent terms: is a secondary metabolic process
Child terms with annotated genes: mycotoxin metabolic process (30)
Aspect: biological process
Evidence codes: IBA biological aspect of ancestor; ISS sequence or structural similarity

Genes annotated directly (3):
- as3mt (arsenite methyltransferase, gene 1): involved in, IBA
- arl1 (ARF like GTPase 1): acts upstream of or within, ISS
- as3mt.2 (arsenite methyltransferase, gene 2): involved in, IBA

Further genes annotated to more specific terms (30):
cyp2a13l, cyp2ac1, cyp2b6, cyp2c19, cyp2e1.2, cyp2f1, cyp2f1.2, cyp2f1l, cyp2j6l, cyp2k1.2, cyp2k1.3, cyp2k1.4, cyp2k1.5, cyp2k1.6, cyp2k1.7, cyp2k1.8, cyp2k4, cyp2k4.2, cyp2k6, cyp2k6.2, cyp2k6.3, cyp2k6.4, cyp2w1, cyp2w1l, LOC100491773,
LOC105947503, MGC108322, MGC69416, XB5848842, XB5919979
